Osbp
Mus musculus, miEAA, miRTarBase mature

microRNAs (9):
mmu-miR-129-5p, mmu-miR-3108-5p, mmu-miR-344d-3p, mmu-miR-344e-3p, mmu-miR-369-3p, mmu-miR-374b-5p, mmu-miR-410-3p, mmu-miR-669f-3p, mmu-miR-694
